endoplasmic reticulum subcompartment
Gallus gallus, Gene Ontology annotations

A distinct region of the endoplasmic reticulum.

Identifier: GO:0098827
Parent terms: is a organelle subcompartment; part of endoplasmic reticulum
Child terms with annotated genes: endoplasmic reticulum membrane (703); terminal cisterna (1); endoplasmic reticulum tubular network (12)
Aspect: cellular component
Further genes annotated only to more specific terms: 708
Evidence codes: IEA electronic annotation

Genes annotated directly (1):
- ATL1 (atlastin GTPase 1): located in, IEA
